GOBP_RESPONSE_TO_ANTIBIOTIC
Homo sapiens, MSigDB 2026.2.Hs, GO biological process

response to antibiotic

Exact source: GO:0046677

Members (27):
CIITA, CRIP1, CYB5R4, EHMT1, ETS1, GRIA1, GRM5, HPSE, HSP90AA1, HYAL1, HYAL2, HYAL3, JAK1, JAK2, KAT7, KDM5B, KDM6B, MDM2, MEF2C, SKIL, SLC29A1, SLC9A1, SRD5A1, TNF, TP53,
VPS54, ZC3H8
